Organism: Homo sapiens
Source: Harmonizome dataset PFOCR Pathway Figure Associations 2024
Set type: pathway
Association: protein-pathway associations extracted from figures in published literature
Measurement: association by literature curation

Genes (7):
CAD AVP ADM RHOA PTGIR EDNRA CNP

Gene list: PMC10525272__F4
Vascular smooth muscle contraction pathway confirmed in the KEGG pathway analysis (Pathway Figure Optical Character Recognition, )
Study: PMC10525272
Link: https://pfocr.wikipathways.org/figures/PMC10525272__F4.html
